co-SMAD binding
Homo sapiens, Gene Ontology annotations

Binding to a common mediator SMAD signaling protein.

Identifier: GO:0070410
Synonyms: common mediator SMAD binding; common partner SMAD binding; common-mediator SMAD binding; common-partner SMAD binding
Parent terms: is a SMAD binding
Aspect: molecular function
Evidence codes: IEA electronic annotation; IMP mutant phenotype; IPI physical interaction; ISS sequence or structural similarity

Genes annotated directly (12):
- TRIM33 (tripartite motif containing 33): enables, IPI with SMAD4 PMID:19135894
- GATA4 (GATA binding protein 4): enables, IPI with UniProtKB:P97471 PMID:21330551
- TGIF1 (TGFB induced factor homeobox 1): enables, IEA
- SMAD2 (SMAD family member 2): enables, IPI with SMAD4 PMID:9111321; IPI with SMAD4 PMID:9311995
- SMAD1 (SMAD family member 1): enables, IPI with SMAD4 PMID:9111321
- USP9Y (ubiquitin specific peptidase 9 Y-linked): enables, ISS
- CITED1 (Cbp/p300 interacting transactivator with ED-rich tail 1): enables, IPI with SMAD4 PMID:9707553
- SMAD6 (SMAD family member 6): enables, IPI with SMAD4 PMID:9256479
- SMAD3 (SMAD family member 3): enables, IPI with SMAD4 PMID:8774881; IPI with SMAD4 PMID:9111321; IPI with SMAD4 PMID:9311995; IPI with SMAD4 PMID:9732876
- FOXH1 (forkhead box H1): enables, IMP PMID:16120611
- PAX6 (paired box 6): enables, IEA
- USP9X (ubiquitin specific peptidase 9 X-linked): enables, IPI with SMAD4 PMID:19135894
